Organism: Drosophila melanogaster
Source: Alliance of Genome Resources disease annotations
Evidence codes: IEA electronic annotation

Associated genes (7):
- CG11155 (uncharacterized protein): implicated via orthology, IEA based on GRIK2 (Hsa)
- clumsy (clumsy): implicated via orthology, IEA based on GRIK2 (Hsa)
- GluRIIB (Glutamate receptor IIB): implicated via orthology, IEA based on GRIK2 (Hsa)
- GluRIID (Glutamate receptor IID): implicated via orthology, IEA based on GRIK2 (Hsa)
- GluRIIE (Glutamate receptor IIE): implicated via orthology, IEA based on GRIK2 (Hsa)
- Grik (grik): implicated via orthology, IEA based on GRIK2 (Hsa)
- KaiR1D (Kainate-type ionotropic glutamate receptor subunit 1D): implicated via orthology, IEA based on GRIK2 (Hsa)

Disease: autosomal recessive intellectual developmental disorder 6
An autosomal recessive intellectual developmental disorder that has material basis in homozygous mutation in the ionotropic glutamate receptor-6 gene (GRIK2) on chromosome 6q16.
Identifier: DOID:0081182
Synonyms: INTELLECTUAL DISABILITY, AUTOSOMAL RECESSIVE 6; Mental Retardation, Autosomal Recessive 6; MRT6
Parent terms: is a autosomal recessive intellectual developmental disorder
